Gene list: TG(18:2(9Z,12Z)/22:5(4Z,7Z,10Z,13Z,16Z)/20:4(8Z,11Z,14Z,17Z))
Species: Homo sapiens
Database: Harmonizome dataset HMDB Metabolites of Enzymes
Link: http://www.hmdb.ca/metabolites/HMDB52736
Set type: metabolite
Association: protein-metabolite associations by manual literature curation
Measurement: association by literature curation

Genes (34):
APOA1, APOA4, APOA5, APOB, APOC3, APOE, CD36, CEL, CES1, CETP, CPT1A, CPT1B, CPT2, DGAT1, DGAT2, LIPA, LIPC, LIPE, LIPF, LIPG, LPL, MGLL, MOGAT1, MOGAT2, MOGAT3,
MTTP, P4HB, PLB1, PNLIP, PNLIPRP1, PNLIPRP2, PNPLA3, PNPLA4, SLC27A1
